Set: internal male genital organ
Species: Homo sapiens
Database: Harmonizome dataset TISSUES Text-mining Tissue Protein Expression Evidence Scores
Description: The internal organs in the male that are concerned with reproduction, including the testis, epididymis, ductus deferens, seminal vesicle, ejaculatory duct, prostate, and bulbourethral gland. (BRENDA Tissue and Enzyme Source Ontology, BTO_0003096)
Set type: tissue
Association: protein-tissue associations from automated text-mining of biomedical literature
Measurement: association by text-mining

Genes (1645):
KLK3, AR, ACP3, FOLH1, GNRH1, SHBG, TMPRSS2, HSD3B1, SRY, PTEN, TP53, INS, INSL3, AKT1, KLK2, FSHR, ESR1, STAR, AMH, AMACR, WFDC2, DMRT1, IGF1, GAST, SOX9,
CASP3, ESR2, TPM3, INHA, ZNF135, BAX, SRD5A2, MSMB, GRP, LEP, MSH6, MAGEA3, PSCA, CCND1, TAS1R3, CDH1, TGFB1, GSTP1, CYP17A1, LHCGR, PRL, GPX4, EGFR, GPX1, MAGEA4,
GPX5, CFTR, CLU, CHGA, ALPG, MAGEA1, ALPP, AFP, LDHC, ALPL, TF, MAGEC1, IGFBP3, GSTA1, GSTA4, GSTA2, GSTA3, CDKN1A, NR0B1, PCNA, HSD17B1P1, ADRA1A, NR5A1, HSD17B6, SOD2,
ERBB2, GRPR, ETV1, BIRC5, TNFSF10, H1-6, PRM1, HSD17B3, ACR, STRA8, FASN, CAT, JUN, CTAG2, POMC, PARP1, PEBP1, BCL2L1, ALB, MMP9, SST, MTOR, VDR, SHC4, STAT3,
PLAU, SSX1, SPAM1, CASP8, HOXB13, CREM, PPARG, FOXL2, SRC, DNTT, CTCFL, LPL, MMP2, HIF1A, PTGS2, DECR1, CASP9, CDH2, ADAM2, ANXA5, EZH2, CDK2, PIWIL1, TNP2, FASLG,
CDK4, CDKN1B, SSX4, SSX4B, TSPY1, DNAH8, BTG2, CD44, H3-3B, H3-3A, TXNL4B, BAGE2, DCAF6, ENO2, DAZL, H3-7, GATA4, SPAG9, AKR1C3, XAGE1B, ODC1, CLDN11, LIPE, PGR, CSN1S1,
WT1, PDE5A, NKX3-1, GLB1, IL6, FN1, CRISP1, CORIN, NPY, FGF2, VEGFA, ZBTB16, PDPN, HDAC9, FST, TNF, CCNB1, TSPY3, HPN, TSPY10, CYP19A1, AMHR2, GJA1, SEMG1, DHH,
TNP1, RNASEH2A, IGF1R, FGF7, ACE, HRAS, SPDEF, HSPA4, CALM2, CALM3, PRAME, ADRA1B, CALM1, RNASEL, FOXA1, BRCA2, STEAP1, RXFP2, ADRA1D, CALCA, BCL2, PLG, BRCA1, EPPIN, MAGEA10,
CDKN2A, FGF1, ACTG1, SORD, FGF9, DAZ2, KRT8, DNMT3B, KRT18, DAZ1, MNX1, SRD5A1, PRM2, TEX101, MDM2, ZFY, TIPARP, BCR, G6PD, SLC45A3, UGT2B15, ETV4, GSR, SPA17, NR6A1,
SYCP1, ADCY2, OCLN, FOS, CLGN, ACTB, GDNF, PSAT1, UGT2B17, PTHLH, DHRS9, TSPO, XIAP, PGK2, PDHA2, ODF1, ETV5, TSPAN16, TSSK2, GAGE12I, NANOG, TERT, NPS, KRT5, GAPDH,
BRDT, CREB1, SPAG11B, UCP1, MAP9, HSPA2, HPGDS, FGFR2, CATSPER1, HSP90AA1, LDHA, PRLR, AKR1C2, GAGE1, NGF, CDK1, PIWIL2, CCNA1, RASSF1, KLK4, RBP1, CYP2B6, DNMT1, INSR, NR3C1,
KLK1, VIP, UGT2B10, VCL, TGFBR2, ID1, KNG1, UGT2B11, MET, IL1A, PPARA, IGF2, CD82, PROM1, DDX4, TRPM8, H2AX, NDRG1, HLA-A, AKAP4, NCOA2, GFRA1, NANOS2, GHRH, TRPC6,
FURIN, TGFB3, GHRL, NXF2B, NXF2, IGFBP2, TNS1, GDF15, RSPO1, AZGP1, SERPINA5, RB1, CYP11A1, TSKS, SKP2, CYP1B1, AKR1C4, RARS1, AKR1B1, TAC1, CD6, ATM, ALOX15B, GLI1, CT45A1,
SEMG2, TJP1, TSGA10, TESK1, GNRHR, OR51E2, SELENOS, SPAG4, DDX25, SALL4, SYCP3, CDC25C, CYP27B1, POU5F1, CD4, POU5F1B, AKAP3, PMEPA1, TUBA1A, CTSD, KRT7, PDYN, CTCF, USP26, LOX,
MMP7, MAPK8, SYP, H2AC18, H2AC19, RBMY1A1, PSENEN, TXN, NASP, HDAC1, CRISP3, CST4, AQP7, SMUG1, MGAM, SLC35A2, H2AC20, AHR, PTGDS, MYC, ST14, NPC2, STS, ZFPM2, ADGRG2,
KLF6, DHRS2, IL1B, GOT2, WDR77, CTRL, PRKAR2B, CTSL, CTNNB1, CYP1A1, TOP1, EGR1, PDZD2, SLC10A1, AKR1C1, AQP9, TAF7L, ACLY, PRSS8, H4C3, H4C2, H4C1, H4C6, H4C5, H4C4,
H4C12, H4C11, H4C9, H4C8, H4C15, H4C14, NFKBIA, H4C13, IFT122, H4C16, SERPINB1, KRAS, LAP3, TXNDC2, ACRV1, MAPK3, SPOP, DSPP, PLK1, KITLG, DEFB126, SHH, TCP11, SOX8, CAV1,
RETN, RAD51, GLIPR1, SSX5, GCG, CTAGE1, TMEFF2, GPX3, ISYNA1, LUZP4, PPIG, ZHX2, HSD3B2, RARB, TRPV6, CDK6, ADCY10, RXFP1, CYP4F8, TGM4, ADAM7, TIMP2, SREBF1, ACO2, DAB2IP,
WWOX, P2RX1, MUC1, ERBB3, PAK6, KRT20, USP9Y, ODF2, BIRC2, CXCL12, SP1, BSPH1, PRND, TSSK6, MAGEC2, MME, GUSB, CRISP2, FSHB, CYP24A1, KLK11, TPM1, CYP3A43, IZUMO1, NCOA4,
SMAD4, FGFR1, DNMT3A, RPS6KB1, SPO11, SOX3, TES, PLA2G1B, PASD1, ALOX12, NOTCH1, CCND2, HMGN2P46, ELAC2, KLKB1, RHO, DNMT3L, DIABLO, SERPINB6, CST8, CREB3L4, DDX3Y, DNAJB6, HSD11B2, MAMLD1,
PAWR, FLT1, CD46, EPCAM, MIXL1, CATSPER2, CCL2, CTAG1B, TPD52, CD9, ESPN, TGFB2, B4GALT5, FADD, SOX2, ZPBP, LIF, ADRB2, HSFY1, HSFY2, MXI1, SPAG11A, TRH, UBE2H, CABYR,
IRS1, NT5E, LEPR, ITGA2, ADCYAP1, CDC42, PFKFB3, AGR2, SPATA4, MAEA, UBC, MAGEB2, PENK, SULT2A1, ABCG2, UBB, MAGEA12, PSAP, CNR1, RPS27A, HK1, RARA, MLANA, DDIT3, TSSK4,
KLK5, PDZD4, KLK6, PTPN12, BIRC3, JAK2, SAGE1, ID4, ABCB1, EAF2, CDY1B, SSX3, TDRD1, PGK1, GSTM2, CTAG1A, GPRC6A, TH, FGF10, PTPN11, TRPC3, CSAG3, CSAG2, FTL, DBI,
RAC1, CYP26B1, EDNRA, TSN, SCARB1, LDHB, EDN1, SIRT1, DNAJB13, KHDRBS1, SMAD2, AKR1B10, CD34, NR4A1, UCP2, PXN, ANK1, HLA-B, YBX1, FTH1, DKK3, CD52, ITGA6, TTR, PTPRD,
INSL6, CYTL1, HSD11B1, RET, CIMAP1A, LY6K, GADD45A, BIRC8, CXCL8, ACRBP, MIR145, HSD17B4, SPP1, ACSBG1, PLIN1, HBA2, LGALS3, CLDN3, DBH, AURKA, HNF4A, MSH2, GGN, DYRK1A, DDX53,
PNMA2, FGF8, ERG, DBT, SULT1E1, MAGEA9B, MAGEA9, PRKN, PTH, NOS3, RAC3, CYP51A1, MTA1, BMI1, PPP1CC, SLC5A5, TIMP1, CTSB, PFKM, H2BC1, NECTIN2, LCN12, AFDN, GHSR, DCXR,
PFN3, UGT1A10, HBA1, UGT1A3, IGFBP5, ALKBH3, KLHL2, MKI67, UGT1A1, SPINK1, GPER1, CASP7, CHEK1, HSF2, CALB2, NR5A2, UGT1A7, NR2C1, MGAT5, STK11, ZP3, SPAG5, MCM8, OPRM1, INHBB,
UGT1A5, TBX1, BNC1, PTGS1, CHEK2, SLC2A8, TXNDC8, MIF, BCL2L11, ILK, BANF2, LTF, FKBP4, BMP4, PCSK6, IGFBP1, AMD1, FGFR3, UGT1A8, CES5A, BECN1, CDK16, FABP9, NTS, UGT1A4,
MLH1, MSH4, LHB, NR2C2, NUTM1, STK4, SPAG6, MAK, GSTM1, ZEB1, SPATA19, NGFR, GPAT2, NRAS, F8, ADA, SMAD3, STEAP2, SFN, UGT1A9, PNOC, SLC2A1, CEACAM1, DICER1, THOP1,
TNFRSF10B, BICD1, SEM1, JPT1, BTG4, MAGEB1, CMTM1, PIAS2, CD79A, TEX14, CA2, GAPDHS, KLK14, AURKB, PTPA, ASXL1, WFDC1, GOT1, CYP11B2, DNM2, CYB5A, NUMBL, PRKD3, DAXX, SEPTIN12,
CATSPER3, CHKA, MEIG1, STEAP3, PKM, CREBBP, KDR, CMTM2, SPINT1, ZFX, RPL39L, PTOV1, GHR, NCOA1, SPAG8, GAGE12G, MMP14, HMOX1, BMP7, TYRO3, RELA, OSCP1, CSNK2B, TARP, HORMAD1,
ATRX, DLD, EIF4EBP1, CYP11B1, PTTG1, ZAN, GGNBP1, TPTE, FOXO1, SNORA29, CFLAR, SPEF2, MDH2, TNK2, KLK13, GLI2, APAF1, ZFYVE9, PDE11A, MAGEA6, PLEK, CATSPER4, GNA15, RECK, TOB1,
COX7A2, CDC6, OAZ3, PPP1R7, OR51E1, DAPK3, PIP, FOXM1, ADGRA3, TICAM2, ANKRD11, CPE, S100P, MCM7, DNAH9, PDS5B, GNA11, ACHE, ALOX5, HEXD, LYZL4, HGF, CDC25A, KLF10, ODF4,
PLK4, CSF2, PCSK2, CD68, EPHA2, IDH2, CCT6B, PIAS1, PIM2, ANO7, SPATA12, ID3, MDH1, AQP8, MAP2K4, ZFP42, EIF3H, GOLM1, NID1, MC4R, FOXP2, ADM, ROS1, PKLR, DDHD1,
PNPLA2, PTCH1, H1-7, DAZAP1, AVP, TBP, SCD, CSTF2T, CCNB3, PLAT, SUMO1, SOHLH1, NPR1, HSPD1, TLK1, CRP, PPP1CA, GSTM5, CALR, TSNAX, STAT1, TXNRD1, RNF4, H2BC26, H2BC18,
IRS2, SPANXA1, SPANXA2, H2BC9, SUZ12, SPINK2, B3GAT2, H2BC5, PYY, CDKN2D, TEX11, CARD17P, MIR21, NECTIN1, LZTS1, PCSK7, EPS8, PRDX6, POLL, CLDN7, AGT, PDGFRB, BRS3, KRT14, YY1,
EIF2AK3, TOB2, ANXA2, STMN1, HSD17B2, ASAH1, HMGB2, GUCY2C, AIFM1, APOD, HGFAC, NMU, HMOX2, TGIF2LX, KLK10, ELK4, BMP6, KLHL10, E2F3, B2M, DDX19B, LHX9, HLA-C, KLK15, UBE2D2,
ACTR3, ACP2, CTTN, PLCZ1, CYP2R1, H2BC7, H2BC4, PDGFB, SPATA7, POR, LATS1, REN, PDILT, ECE1, SLC39A8, SPON2, UCP3, NLE1, H1-1, COMT, SMC1B, GSTM3, PRP4K, GSN, HMGN5,
NCOR1, RFX2, CMTM3, SRM, EEF1A1, KLF5, SERPINE1, LGALS4, DDX47, CDY2A, STEAP4, WNT3A, MECOM, MC2R, SSTR2, CDIPT, SPACA1, FABP4, ID2, CDYL, KLF4, UTY, CCNA2, SREBF2, NKX2-1,
FUT4, CRAT, FOXA2, PTDSS1, DRC4, CDX2, MSR1, SEBOX, SMO, CASP2, SRD5A3, WWP1, AKR1A1, SERPINB3, NPPA, GAGE12F, RHOXF2, HSF1, TBC1D3, TBC1D3F, MVD, TNFRSF11B, SERPINA4, SPACA3, LGALS7,
SPATA17, THRA, TCP10L, SMCP, RPL10L, GTF2A1L, LGR4, BSG, ERBB4, CALR3, MAN2A2, CRH, GSTT4, GAS6, MARK2, GSTT1, GSK3B, ETS1, MAEL, TESMIN, PPM1B, PFKFB4, HDAC3, SPHK1, FKBP5,
CADM1, RAD52, LYVE1, MSH5, LRRC52, RPS4Y1, DKKL1, MEN1, FHL2, MYO6, CYP26A1, F2, VAV3, FOLH1B, CYLC2, ETS2, KLKP1, INHBA, RPSA, BGLAP, LDLR, RAD1, MIR221, CYLC1, PDE4A,
SLC25A31, ADAM18, UTF1, AXL, TGFBR1, STAG3, RPS4Y2, POLK, SLC16A4, PABPC1, SERPINA2, PIM3, NCAM1, WNT5A, ERV3-1, SHQ1, H1-0, PHTF1, MAP4K5, LYZL6, IGHV3-30, RHBDD1, ICAM1, ELSPBP1, CASR,
PKN1, PIWIL4, RUNX2, MPIG6B, CCIN, E2F1, HBEGF, TEKT5, RALA, CYP3A4, PDHA1, KIFC1, MMP1, ADAM15, ACVR2A, SLC2A12, PGF, F3, SSTR5, RNASE10, CGB3, SPARC, TACR2, TEDDM1, FGF4,
CCN1, CGB8, PBK, TGM1, H1-9P, MAPK14, HNF1B, CTSS, SYNPO2, AKAP12, CCDC110, CHGB, CAST, ALG11, TLR4, SDC1, SLBP, PTPN3, NME5, FAAH, LRP2, SLC16A3, ADAM29, PMEL, MIR96,
AKT2, SMARCA4, NDUFAB1, PIDD1, DES, BMP8B, RGPD5, RGPD6, PAX2, SELENOF, PDLIM4, IL2, APOE, AURKC, SOX17, KHDRBS3, PTCH2, ACP4, SLC30A1, JUND, FRY, FMR1, CD55, TIMP3, GP2,
GH1, THY1, SLC25A18, SCGB1A1, PIM1, SENP1, SKP1, PDGFD, NUDT11, ZNF185, HYAL1, CLDN4, CSAD, CTNND1, SLCO6A1, SPZ1, TERF1, FGFR4, AIRE, PRKDC, HDAC6, NUF2, CPT1A, CAMK2N1, LRRC26,
PATE2, MYBL1, FSTL3, RXRA, HOXC6, STX1A, AKT3, TNFRSF10D, CXCR4, FXR2, SLC43A1, CD99, DHCR24, HSPA8, IL24, MRE11, ABCC1, LGALS1, UPRT, GLIPR1L1, EZR, SCGB1D1, PTGER4, ATP11A, CETN1,
EDNRB, NEK2, DDX43, COL18A1, PKD1, APEX1, THBD, ALDH1A1, TNC, CASP10, DMRT2, BRD4, FIGLA, ANXA1, TWIST1, IGFBP6, BTC, P2RY2, MIF4GD, GNRH2, LIPI, TAF7, TYR, PRSS21, WNT2,
ACD, PRDX1, MAGEA8, GDF9, GNAS, GAL, RBMXL2, SULT2B1, NR1H4, THBS1, ANP32CP, SOX5, NME2, TGIF2LY, TNFRSF10A, ERCC1, ERCC4, USF1, DMRT3, PARM1, HSPA5, SPEM1, MAPK9, MYB, VEGFC,
ELAVL1, FANK1, CDY1, RSPH1, TAGLN, PDE8A, TFIP11, GGT1, ESX1, GJB6, BCL6B, CYP21A2, MT1E, MGP, DAB2, EDN3, CLDN1, XRCC1, PHB2, DUSP10, INPP4B, CCND3, TRIM27, UAP1, GARIN1A,
ATRN, EXO1, RHOXF1, PDGFRA, STAT5A, PFN1, PKDREJ, BBS2, PIK3CA, SCP2, NAT1, CKS2, LIMK1, TCP10L3, OAZ1, PKN2, PAX8, ACSL3, RFX4, STARD6, USF2, SOHLH2, ATP6V0A2, IHH, UBE2B,
ZKSCAN7, ACBD3, CD24, WDR20, SCGB2A1, PGAM4, SLC17A5, PHC2, SSTR4, XRCC6, LCN8, BAD, TEKT1, UROD, NMB, TGFBR3, JAK1, HDAC2, CA9, BMP8A, CALCB, PEBP4, MAP4, BMX, RRAS,
CIRBP, FNDC3A, PPIA, PHLPP1, SOCS3, GPX2, ARSH, CHD1, SDF4, EFNA1, PCSK1, LPO, BTG3, CST3, PFN2, MAPT, UCHL3, ANPEP, SUN5, RAD21, ZNF91, TEKT2, ATIC, EIF4E, HMGCR,
PFN4, TGFA, PINX1, ENTPD2, ANG, RPL39, ARSA, HNRNPDL, HSPA4L, HORMAD2, GNRHR2, IGF2R, ABCA1, UBA1, CFD, CLK3, TP53INP1, NR3C2, ATP12A, ELF3, DDX5, RPS6, DKK1, ABCA17P, PREP,
SMARCA2, VCAN, ADORA1, ADIPOR2, LIMK2, MIR32, CANX, FTHL17, PHB1, PRC1, PRDX5, ART5, KDM1A, SHCBP1L, MAGEA2, FTMT, BMP2, SLC6A1, LRWD1, HSF2BP, PPP1R17, PPY, GSS, PDCD4, CT83,
ARAF, CDKN1C, SFRP1, G6PC1, PTGES, MC1R, RLN2, IKBKB, STK31, EPHA10, PLAAT1, MT1X, RIMKLB, ATP4A, NANOS3, MACROH2A1, ACYP1, DYNC1H1, TCFL5, SUMO2, TRHR, AQP1, RNASE1, PPP2CA, CORT,
AREG, ESRRG, NR2F2, DNAJC5B, CKB, CAVIN1, FEN1, RACK1, HPGD, EIF5A, NAA10, IGFBP7, FOXP3, MGAT5B, NPTXR, CMTM5, DLC1, ACYP2, ITGB1, KPNA2, LDLRAD4, ANKRD7, CASP6, SPATA18, PAGE5,
PRTN3, PAEP, SLC2A14, LIG3, STARD5, LALBA, PMS2, PTK6, TRIM49, MAGEB4, SEC14L2, RAD50, SARAF, DLK1, JAG2, RPIA, RAD51AP1, M6PR, H2AB1, PGC, MMP13, PIPSL, CYP2E1, RARG, DIAPH2,
CDC25B, MECP2, H2BW1, MIB1, CDK5, EPB41L2, FABP3, MGAT4C, CDH10, RFX1, NAMPT, YBX2, TFAP2C, PI16, CD36, RRM2B, CTSV, CCNE2, RGS22, NEK3, ADAM21, SLPI, ADAMTS19, SEC62, ELL3,
DYNLT4, RAD54L2, SULT6B1, ARHGEF1, ARMC3, APOA1, PRMT5, ADRB3, TEKT4, PSIP1, BIRC7, MN1, CD59, MT1M, TAP1, PKIA, TCEA2, NMBR, CXCL5, PHKG2, MANSC1, CSTF2, PART1, NXF3, DEPDC1,
NDN, HRH2, MELK, TRPV1, WIF1, SERPINC1, FSCN1, H1-2, ADAD1, DPP4, PTPN13, EHF, SSTR1, B3GAT1, STAU1, MLLT1, GDF3, SPINT2, HPR, ZBTB32, RAD17, CGB7, UBL4B, CARM1, FAM9C,
FGD1, PROCA1, PRNT, CIB4, SLC10A6, POTEF, DNAJB1, UBE2K, ZNF165, EP300, GTF2B, CGB5, RREB1, TRPS1, TRIM68, HUS1, NCOA3, NR1I2, EEA1, GPAM, HNRNPC, PRSS50, IQCH, IFNA1, PLK2,
PPP2CB, NME1-NME2, TEX19, DMC1, LAMB2, HEXA, TRIP4, GATA6, RBMY1B, KLK7, PPP1R42, HSP90B1, CCDC83, TPM4, LYZ, NDRG3, CDH11, DHDDS, CTU2, NIM1K, NUPR1, KIF3B, CFAP91, AK6, ANP32A,
CBLL2, ADCY4, PER2, ERG28, MCAM, XPO1, GOLPH3, PAPOLB, SERPINB8, TSPYL2, KDM5C, NRDC, CUL1, GNB1L, RAD9A, GSAP, STC1, HSPH1, MAGED1, HSPA9, MIR100, MBTPS1, SCG5, OIP5, DLL1,
H1-5, BBOX1, ABCA5, NWD1, SLC39A2, AMPH, PATE4, TRIM17, PTN, HUS1B, LRPAP1, WNT11, KAT2B, ERAS, CLDN10, TBPL1, FADS2, VCY, VCY1B, IMMT
